# Human papillomavirus type 83 transforming protein (gene: E7)

Organism: Homo sapiens
Source: Enrichr library Virus-Host PPI P-HIPSTer 2020
Set type: human proteins that interact, or are predicted to interact, with a virus or viral protein
Resource: http://phipster.org/

Genes (10):
- RBL1 (RB transcriptional corepressor like 1)
- STAT3 (signal transducer and activator of transcription 3)
- VARS1 (valyl-tRNA synthetase 1)
- STAT1 (signal transducer and activator of transcription 1)
- ESR1 (estrogen receptor 1)
- SRC (SRC proto-oncogene, non-receptor tyrosine kinase)
- RB1 (RB transcriptional corepressor 1)
- RBL2 (RB transcriptional corepressor like 2)
- ADRB2 (adrenoceptor beta 2)
- GRB2 (growth factor receptor bound protein 2)
